Organism: Escherichia coli K-12
Source: Gene Ontology annotations
Aspect: molecular function
Evidence codes: IEA electronic annotation

Genes annotated directly (1):
- lldD: enables, IEA

Further genes annotated to more specific terms (3):
- ykgG (DUF162 domain-containing lactate utilization protein YkgG)
- ykgF
- ykgE (putative lactate utilization oxidoreductase YkgE)

GO term: L-lactate dehydrogenase activity
Catalysis of the reaction: (S)-lactate + A = AH(2) + pyruvate.
Identifier: GO:0140171
Parent terms: is a lactate dehydrogenase activity
Child terms with annotated genes: L-lactate dehydrogenase (NAD+) activity (4)
